Organism: Mus musculus
Source: MSigDB 2026.2.Mm, Mammalian Phenotype Ontology

Members (18):
Rai1, Mtf2, Hoxd3, T, Rarb, Shh, Tbx15, Rarg, Hoxb3, Pax1, Pcgf2, Hyal2, Rara, Hoxd4, Nkx3-2, Cdk10, Hoxd1, Phc2

Set: MP_ABNORMAL_ODONTOID_PROCESS_MORPHOLOGY
any structural anomaly of the large protuberance that projects upward from the cervical axis, around which the cervical atlas rotates
Exact source: MP:0004659
